# 15817677-TableS2c

Organism: Homo sapiens
Source: Enrichr library GeneSigDB
Set type: gene signatures transcribed from tables of published papers
Resource: https://pubmed.ncbi.nlm.nih.gov/22110038/

Genes (42):
- SLC7A6 (solute carrier family 7 member 6)
- OGG1 (8-oxoguanine DNA glycosylase)
- CD22 (CD22 molecule)
- TNNT3 (troponin T3, fast skeletal type)
- IGH (immunoglobulin heavy locus)
- PTK2B (protein tyrosine kinase 2 beta)
- VCP (valosin containing protein)
- FLNA (filamin A)
- VDAC1P2 (voltage dependent anion channel 1 pseudogene 2)
- ATOSB (atos homolog B)
- STXBP2 (syntaxin binding protein 2)
- ATXN2L (ataxin 2 like)
- EWSR1 (EWS RNA binding protein 1)
- MIR106B (microRNA 106b)
- ACTN4 (actinin alpha 4)
- TYMS (thymidylate synthetase)
- BAX (BCL2 associated X, apoptosis regulator)
- IGHV3-74 (immunoglobulin heavy variable 3-74)
- NFATC1 (nuclear factor of activated T cells 1)
- HMGA1 (high mobility group AT-hook 1)
- SMARCD1 (SWI/SNF related BAF chromatin remodeling complex subunit D1)
- ARHGEF1 (Rho guanine nucleotide exchange factor 1)
- PQBP1 (polyglutamine binding protein 1)
- OPLAH (5-oxoprolinase, ATP-hydrolysing)
- PTPN7 (protein tyrosine phosphatase non-receptor type 7)
- EIF4G1 (eukaryotic translation initiation factor 4 gamma 1)
- TELO2 (telomere maintenance 2)
- TK1 (thymidine kinase 1)
- TOMM40 (translocase of outer mitochondrial membrane 40)
- FPR2 (formyl peptide receptor 2)
- CYP2A13 (cytochrome P450 family 2 subfamily A member 13)
- TOP3BP1 (DNA topoisomerase III beta pseudogene 1)
- HSPB2 (heat shock protein family B (small) member 2)
- RP4-753P9.3
- TSC22D4 (TSC22 domain family member 4)
- PPP5C (protein phosphatase 5 catalytic subunit)
- FKBP1C (FKBP prolyl isomerase family member 1C)
- KDM5C (lysine demethylase 5C)
- SLC25A42 (solute carrier family 25 member 42)
- MLH1 (mutL homolog 1)
- CDC34 (cell division cycle 34, ubiquitin conjugating enzyme)
- E2F4 (E2F transcription factor 4)

Study: PMID:15817677
